Organism: Homo sapiens
Source: Harmonizome dataset GO Biological Process Annotations 2025
Set type: biological process
Association: gene-biological process associations from curated gene annotations
Measurement: association by literature curation

Genes (7):
- CACNA1H (calcium voltage-gated channel subunit alpha1 H)
- CYP11A1 (cytochrome P450 family 11 subfamily A member 1)
- CYP11B1 (cytochrome P450 family 11 subfamily B member 1)
- CYP11B2 (cytochrome P450 family 11 subfamily B member 2)
- CYP17A1 (cytochrome P450 family 17 subfamily A member 1)
- CYP21A2 (cytochrome P450 family 21 subfamily A member 2)
- SERPINA6 (serpin family A member 6)

Gene list: glucocorticoid biosynthetic process
The chemical reactions and pathways resulting in the formation of glucocorticoids, hormonal C21 corticosteroids synthesized from cholesterol. (Gene Ontology, GO_0006704)
Link: http://amigo.geneontology.org/amigo/term/GO:0006704
